ZNF81 (zinc finger protein 81)
Homo sapiens, ChEA3 tissue library, pancreas

Content: genes co-expressed with the factor in samples of this tissue

Co-expressed genes (300):
USP34, ZNF510, LRBA, ATF2, RAPGEF6, FBXL4, EPS15, SRBD1, SKIC3, TASOR, CLOCK, SPAST, UBR1, RANBP2, EYA3, GRK3, RABEP1, RAB3GAP2, POLK, WDR7, WDR47, DMXL1, DENND4C, TRIM23, FBXO38,
TRAPPC8, PTK2, CRNKL1, SNX13, AKAP11, ZDHHC21, MED23, TMEM170B, ZNF41, ZMYM4, ZBTB41, DMXL2, FAM169A, ZNF407, VIRMA, MYO5A, ATP7A, ZXDA, LIG4, SETX, USP45, RC3H2, TRPM7, LNPEP, TMED8,
PIGN, MED13, UBR3, TAOK1, ITPR1, FBXO30, EXOC2, ARFGEF1, BBS9, DNAJC6, COG6, ZZZ3, ZNF654, SMAD5, FAM120B, ZNF148, ELP1, SACM1L, KLHL8, ZNF132, ZBTB6, GIGYF2, BIRC6, STAM2, FNDC3A,
LYST, SOCS4, XRN1, ARHGEF12, HEATR5B, DCUN1D4, TTC21B, PIKFYVE, LYSMD3, PUM2, RPRD1A, MAP3K4, TP53BP1, CLASP2, UBE2W, TBCEL, VPS13A, APC, CSRNP3, CREB1, FAM135A, VPS54, MIGA1, DDX6, HERC1,
PCNX1, PRR14L, CHM, LCORL, VPS41, PAPOLG, ZFP62, SPOPL, INVS, MSANTD4, USP9X, SLC8A3, BTRC, TTBK2, BLTP1, CSNK1G1, GPRASP3, VCPIP1, VPS13C, WASHC4, USP47, ARMC8, GTF2A1, NBEA, BBS7,
MFAP3, ASCC3, MYCBP2, INTS2, MTMR7, DNAJC16, BRAF, HCFC2, KLHDC10, ARFGEF2, RLIM, HIPK3, RP11-717K11.2, RP11-113D6.10, PDS5B, PAFAH1B1, ZNF25, HECW2, TMOD2, USP25, SMAD4, AP1G1, RNF111, ZNF852, TENT5C,
TMEM178B, AFF4, ZNF175, VPS50, PRKAR1A, TNKS, AKT3, SMARCA5, UBR2, SOS2, ATP10D, CEP120, ZFR, MANEA, NLGN1, MAP2K4, NSFP1, ZFYVE9, WDFY3, NEK4, METTL14, TRAPPC11, IBTK, FRYL, KDM4C,
SLC7A2, PAK3, DOP1A, VWA8, USO1, MKLN1, SYNJ1, FAM114A2, DIP2B, ATP8A1, NR2C2, NDUFS1, PEG3, RIC8B, PDE3B, IGIP, RNF20, APPBP2, ZFP3, ENPP2, G3BP2, ZRANB1, ATP6V1A, CNTN1, PARG,
SSR1, EPB41L5, SHOC2, PHF3, ST18, RAB3GAP1, ZNF484, CLCN3, PDK3, NEK1, ZNF252P, RBM18, ZNF616, FAM120C, ZFX, EXOC5, KIFAP3, STXBP5, SACS, RCAN3, PREPL, ZHX1, NLK, SNX25, ETNK1,
COPB2, YTHDC2, STAG1, ARL15, STAU2, ASXL2, SENP6, EPB41L3, EFR3A, YTHDF3, SLC9A6, CNOT6L, KDM1B, PPP1CB, ATG2B, ABCD3, ZNF45, ENAM, GALNT13, BRAP, CCNT1, HELQ, SGMS1, PIK3C3, ANKRD17,
RNGTT, CTA-246H3.8, NSF, NSUN3, PRKD3, KDM7A, WAPL, COG5, MON2, MGA, UBR5, PJA2, HECTD2, SP4, THAP5, RAB30, ERCC6L2, SMU1, ZNF778, NCOA4, TRPC1, MCM9, ZFP1, GOLM2, PPP4R3B,
NBAS, LMBRD2, ELP3, MAP3K15, ZNF304, ZFP28, HELZ, KIDINS220, OCRL, ZNF28, PGGT1B, PANK3, STXBP4, ARFGEF3, ZBED6, ZBTB44, MSL2, KAT6A, RABGAP1, ANKRD13C, RAB3B, PAPPA2, XPO4, ACTR8, RAB3C
